Gene list: NAD+ binding
Species: Homo sapiens
Database: Harmonizome dataset GO Molecular Function Annotations 2023
Link: http://amigo.geneontology.org/amigo/term/GO:0070403
Set type: molecular function
Association: gene-molecular function associations from curated gene annotations
Measurement: association by literature curation

Genes (13):
CRYL1, GLUD1, HADHA, HPGD, PARP15, PARP9, SIRT1, SIRT2, SIRT3, SIRT5, SIRT6, UXS1, ZC3HAV1
